# mitochondrial chromosome

Organism: Homo sapiens
Source: Gene Ontology annotations
Aspect: cellular component
Evidence codes: IDA direct assay

A chromosome found in the mitochondrion of a eukaryotic cell.

Genes annotated directly (2):
- POLG (DNA polymerase gamma, catalytic subunit): is active in, IDA PMID:26253742
- TWNK (twinkle mtDNA helicase): is active in, IDA PMID:26253742

Identifier: GO:0000262
Parent terms: is a chromosome; part of mitochondrial nucleoid
